protein-DNA-RNA complex disassembly
Rattus norvegicus, Gene Ontology annotations

The disaggregation of a protein-DNA-RNA complex into its constituent components.

Identifier: GO:0001117
Parent terms: is a protein-DNA-RNA complex organization; is a protein-containing complex disassembly
Aspect: biological process
Evidence codes: IEA electronic annotation; ISO sequence orthology

Genes annotated directly (1):
- Pif1 (PIF1 5'-to-3' DNA helicase): involved in, IEA; ISO
